Compound: N-BENZYL BRUCINE
Species: Homo sapiens
Database: DGIdb

Targets (5):
- CHRM1 (cholinergic receptor muscarinic 1): modulator; GuideToPharmacology
- CHRM2 (cholinergic receptor muscarinic 2): modulator; GuideToPharmacology
- CHRM3 (cholinergic receptor muscarinic 3): modulator; GuideToPharmacology
- CHRM4 (cholinergic receptor muscarinic 4): modulator; GuideToPharmacology
- CHRM5 (cholinergic receptor muscarinic 5): modulator; GuideToPharmacology
